Organism: Xenopus tropicalis
Source: Alliance of Genome Resources disease annotations
Evidence codes: IEA electronic annotation

Associated genes (12):
- mtmr7 (myotubularin related protein 7): implicated via orthology, IEA based on mtm-6 (Cel)
- LOC101731584 (myotubularin-related protein 2): implicated via orthology, IEA based on mtm-1 (Cel)
- mtmr2 (myotubularin related protein 2): implicated via orthology, IEA based on mtm-1 (Cel)
- mtm1 (myotubularin 1): implicated via orthology, IEA based on Mtm1 (Mmu), mtm-1 (Cel), mtm1 (Dre)
- pln (phospholamban): implicated via orthology, IEA based on Pln (Mmu)
- mtmr9 (myotubularin related protein 9): implicated via orthology, IEA based on mtm-9 (Cel)
- mtmr6 (myotubularin related protein 6): implicated via orthology, IEA based on mtm-6 (Cel)
- mtmr8 (myotubularin related protein 8): implicated via orthology, IEA based on mtm-6 (Cel)
- dnm2 (dynamin 2): implicated via orthology, IEA based on DNM2 (Hsa), Dnm2 (Mmu)
- mtmr1 (myotubularin related protein 1): implicated via orthology, IEA based on mtm-1 (Cel)
- XB5960519 (uncharacterized XB5960519): implicated via orthology, IEA based on mtm-9 (Cel)
- klhl31 (kelch like family member 31): implicated via orthology, IEA based on Klhl31 (Mmu)

Further genes annotated to more specific terms (12):
- mtmr3 (myotubularin related protein 3)
- mtmr4 (myotubularin related protein 4)
- bin2 (bridging integrator 2)
- map3k20 (mitogen-activated protein kinase kinase kinase 20)
- amph (amphiphysin)
- bin1 (bridging integrator 1)
- ccdc78 (coiled-coil domain containing 78)
- dnm1l (dynamin 1-like)
- mx1 (MX dynamin-like GTPase 1)
- speg (striated muscle enriched protein kinase)
- mtmr14 (myotubularin related protein 14)
- gfer (growth factor, augmenter of liver regeneration)

Disease: centronuclear myopathy
A congenital structural myopathy characterized by abnormally located nuclei in skeletal muscle cells. The nuclei are located in the center of the cell, instead of their normal location at the periphery.
Identifier: DOID:14717
Synonyms: centronuclear myopathies; MTM1; myotubular myopathies; myotubular myopathy; myotubular myopathy 1
Parent terms: is a congenital structural myopathy
Child terms with annotated genes: autosomal recessive centronuclear myopathy (6); autosomal dominant centronuclear myopathy (5); centronuclear myopathy X-linked (11)
